# Childhood Nephrotic Syndrome

Organism: Homo sapiens
Source: Harmonizome dataset DisGeNET Gene-Disease Associations
Set type: disease
Association: gene-disease associations curated from genetic association studies
Measurement: genetic association by data aggregation from genome-wide association and other genetic association studies

Genes (20):
IL12B HP HLA-G APOE IL1RN IL13 TGFB1 MIF CD14 IL4 ABCB1 MSH3 MDM4 POMC TBC1D9 TNF CD9 HDAC2 NR3C1 ABCC1

Link: https://www.disgenet.org/browser/0/1/0/C3874381
